Disease: dermatofibrosarcoma protuberans
Species: Drosophila melanogaster
Database: Alliance of Genome Resources disease annotations
Description: A fibrosarcoma that is located in the dermis laryer of the skin and that begins as a hard nodule and grows slowly.
Identifier: DOID:3507
Synonyms: Bednar's tumor; Bednar tumor; Darier Ferrand Tumor; Darier Hoffmann Tumor; dermatofibrosarcoma; Dermatofibrosarcoma Protuberans, Giant Cell
Parent terms: is a fibrosarcoma
Evidence codes: IEA electronic annotation

Associated genes (1):
- Pvf1 (PDGF- and VEGF-related factor 1): implicated via orthology, IEA based on PDGFB (Hsa)
